Compounds and their targets, DGIdb
Organism: Homo sapiens
Each line gives the genes, then the name.

RIPK1 (inhibitor; GuideToPharmacology) -> FLIZASERTIB
RIPK1 (inhibitor; GuideToPharmacology) -> COMPOUND 21 [PMID: 24900635]
RIPK1 (inhibitor; GuideToPharmacology) -> ODITRASERTIB
RIPK1 (inhibitor; GuideToPharmacology) -> ECLITASERTIB
RIPK1 (inhibitor; GuideToPharmacology) -> SIR1-365
RIPK1 (inhibitor; GuideToPharmacology) -> GSK963
RIPK1 (inhibitor; GuideToPharmacology) -> NECROSTATIN-1S
RIPK1 (inhibitor; GuideToPharmacology) -> 6E11
RIPK1 (inhibitor; GuideToPharmacology) -> RIPA-56
RIPK1 (inhibitor; GuideToPharmacology) -> GSK3145095
RIPK1 (inhibitor; GuideToPharmacology); RIPK2 (inhibitor; GuideToPharmacology) -> PN10
RIPK1 (inhibitor; GuideToPharmacology); RIPK3 (inhibitor; GuideToPharmacology) -> SZM679
RIPK1 (inhibitor; GuideToPharmacology); RIPK3 (inhibitor; GuideToPharmacology) -> RIPK3 INHIBITOR 42
RIPK2 (inhibitor; GuideToPharmacology) -> RIPK2 INHIBITOR 5
RIPK2 (inhibitor; GuideToPharmacology) -> OD36
RIPK2 (inhibitor; GuideToPharmacology) -> SRC KINASE INHIBITOR I
RIPK2 (inhibitor; GuideToPharmacology) -> RIPK2 INHIBITOR 8
RIPK2 (inhibitor; GuideToPharmacology) -> GSK583
RIPK3 (inhibitor; GuideToPharmacology); BRAF (inhibitor; GuideToPharmacology); RIPK1 (inhibitor; GuideToPharmacology) -> SZM594
RNASE1 (DTC) -> CYTIDINE 3'-MONOPHOSPHATE
RNASEL (DTC) -> C-5950331
RNASEL (DTC) -> C-5966451
RNF130 (binder; ChEMBL) -> ANSUVIMAB-ZYKL
RNF130 (inhibitor; ChEMBL) -> ODESIVIMAB
RNF130 (inhibitor; ChEMBL) -> LARCAVIXIMAB
RNF130 (inhibitor; ChEMBL) -> PORGAVIXIMAB
RNF130 (inhibitor; ChEMBL) -> COSFROVIXIMAB
RNF130 (inhibitor; ChEMBL) -> MAFTIVIMAB
RNF130 (inhibitor; ChEMBL) -> ATOLTIVIMAB
RNF43 (TTD) -> RNF43-721
ROCK1 (TTD) -> PMID28048944-Compound-21
ROCK1 (TTD) -> PMID28048944-Compound-20
ROCK1 (TTD) -> H-1152
ROCK1 (TTD); ROCK2 (TTD) -> PMID28048944-Compound-19
ROCK1 (TTD); ROCK2 (TTD) -> PMID28048944-Compound-3
ROCK1 (TTD); ROCK2 (TTD) -> PMID28048944-Compound-5
ROCK1 (TTD); ROCK2 (TTD) -> PMID28048944-Compound-4
ROCK1 (TTD); ROCK2 (TTD) -> INS-117548
ROCK1 (TTD); ROCK2 (TTD) -> PMID28048944-Compound-2
ROCK1 (TTD); ROCK2 (TTD) -> PMID28048944-Compound-6
